ALys amyloidosis
Homo sapiens, GenCC gene-disease validity submissions

Identifier: MONDO:0019732

Genes (1):
- LYZ (lysozyme): supportive (autosomal dominant, Orphanet) PMID:11849445 PMID:12675840
